Organism: Caenorhabditis elegans
Source: Alliance of Genome Resources disease annotations
Evidence codes: IEA electronic annotation

Associated genes (1):
- set-4 (Histone-lysine N-methyltransferase Suv4-20): implicated via orthology, IEA based on KMT5B (Hsa)

Disease: autosomal dominant intellectual developmental disorder 51
An autosomal dominant intellectual developmental disorder that has material basis in heterozygous mutation in the KMT5B gene on chromosome 11q13.
Identifier: DOID:0080232
Synonyms: autosomal dominant mental retardation 51; INTELLECTUAL DISABILITY, AUTOSOMAL DOMINANT 51; KMT5B-RELATED CONDITION; KMT5B-RELATED DISORDERS; MRD51
Parent terms: is a autosomal dominant intellectual developmental disorder
